Organism: Canis lupus familiaris
Source: Gene Ontology annotations
Aspect: molecular function
Evidence codes: IEA electronic annotation

Genes annotated directly: enables, IEA (5):
ATP10A, ATP10B, ATP8B1, ATP8B4, LOC611901

GO term: phosphatidylcholine flippase activity
Catalysis of the movement of phosphatidylcholine from the exoplasmic to the cytosolic leaflet of a membrane, using energy from the hydrolysis of ATP.
Identifier: GO:0140345
Synonyms: phosphatidylcholine flippase activity (exoplasmic to cytosolic leaflet)
Parent terms: is a phosphatidylcholine intramembrane carrier activity; is a glycerophospholipid flippase activity
